MYBL1 (MYB proto-oncogene like 1)
Homo sapiens, ChEA3, ARCHS4 co-expression library

Content: the 300 genes whose expression follows the factor's most closely across public RNA-seq samples

Co-expressed genes (300):
SAMHD1, AKIP1, FBXO6, GBP4, SLC25A44, STRN, ANLN, CLIC3, CEP55, ARHGAP30, ETS1, TAPBP, YTHDC1, TAF4, MYOF, RPL32P33, MYH9, CDC25B, ACTN4, IQGAP1, NT5E, CCDC88C, RACGAP1, ERBIN, TPX2,
ATM, SMCR8, UHMK1, PXN, ITGB1, FLNA, BCL9L, AKNA, POLQ, TMC6, ATAD2, TRAM2, AHNAK, SMC4, PTPRC, TLN1, ACTR2, CRIM1, ZAP70, H2AX, PAF1, ARHGEF1, MSN, SMAD3, GVINP1,
AKT2, RAD23B, ACTN1, JADE2, FRMD6, ITGAL, PAK2, MBNL1, SERPINA9, ARHGAP11A, SHCBP1, SUN2, IPO7, KPNB1, BTN3A1, CARD11, WDR1, DEPDC1, CD247, RRS1, RASA3, STK10, PRC1, EXT1, TAP2,
TM7SF3, WIPF1, GRK6, IL2RB, VEGFC, CAPN2, SLFN5, FAM120A, SMCHD1, HNRNPUL1, IQGAP3, GALNT10, ANKRD13A, EIF4G1, H2AC20, RAD21, IGF2R, KIFC1, FOXD1, LRRC59, EFHD2, INCENP, NOTCH2, NEK7, TRIP12,
H2AC15, ATP10A, NLRC3, CBX3P9, LOXL2, RBL2, TOPBP1, VIM, ECT2, CHMP4BP1, XPO6, FOXM1, FOSL1, HNRNPU, CAVIN1, HDAC1, FLII, PRKDC, TRIO, TMPO, AURKA, ITGA3, LASP1, SEPTIN9, KIF23,
CDC42P6, MCL1, U2AF2, RASGRP2, PKM, MTPN, IKZF1, MTA2, UTRN, ATP11B, PPP1R18, TGFB1, KDM2A, RNF169, ADGRE5, EIF5AP4, IRAK1, CDKN1B, HMMR, LMNB2, HCST, STK38, ASXL1, RPL5P26, RAB35,
YWHAEP1, E2F1, WDR26, MAP3K3, KIF20A, DIAPH3, TCF19, PTPRJ, KIF11, MYO1C, SPDL1, HSPE1P2, SUPT5H, PRF1, AKT1, BLTP2, BEX4, NSD2, FGFBP2, ATP8B2, LNPEP, ASAP1, RNF166, ATF4P4, PWWP2B,
E2F7, FDX1P1, TPM4, DEK, HMGN2P28, RPA2P2, TFDP1, PMS2, HNRNPL, ZNF367, KIF2C, DNAJC13, ELF4, IRAG2, RPL24P8, ANKRD52, TMC8, NIN, KIRREL1, NCAPG2, NCAPD2, FYB1, ESYT2, RAD18, CAV1,
SUZ12, ABCD1P5, ADAM9, TRAPPC10, MICAL2, ABHD17A, ARHGEF18, PACS1, H2AC14, TACC3, TXNIP, ASPM, PIK3CD, SP1, ZFP91, PRKACG, AHCTF1, SNRPN, CYTH1, VCL, MELK, ZNF217, UBTF, STC2, FGF5,
ZNF831, LMNB1, PREX1, SIPA1, HDGF, SERBP1P6, UBE3C, RASSF3, CLIC4, TEAD1, DIAPH1, CAST, NLRC5, GANAB, HNRNPKP4, POGLUT3, IL7R, ITGA4, CCN1, PABPC1, UBE2Z, KIF5B, SYDE1, MAP3K1, PBK,
SMURF2, MTFR1, BAG2, PIEZO1, TPM3, SELENOW, NIBAN2, ANXA6, SSH2, WNT5B, PHF19, LCP2, CDKN3, ALYREF, ARHGAP45, RASGRP1, NACAP5, SDHDP2, GNG12, PCNX1, PIK3CA, E2F3P1, TRIM25, STK4, NCEH1,
PALM2AKAP2, PCYT1A, LGALS1, H4C8, TCF7, ZDHHC20, PLEKHG2, RRM2, CHD3, RRM2P2, KIF14, KLRF1, TRAF3IP3, KIF4A, POFUT1, PATL1, ANAPC2, EMB, TRANK1, CANX, RPL28, FMNL1, KLF2, MED13L, ARHGAP29
